Organism: Candida albicans SC5314
Source: Gene Ontology annotations
Aspect: molecular function
Evidence codes: IEA electronic annotation

Genes annotated directly (1):
- ENG1 (endo-1,3(4)-beta-glucanase): enables, IEA

Further genes annotated to more specific terms (3):
PIR1, GAC2, GAC1

GO term: polysaccharide binding
Binding to a polysaccharide, a polymer of many (typically more than 10) monosaccharide residues linked glycosidically.
Identifier: GO:0030247
Parent terms: is a carbohydrate binding
Child terms with annotated genes: (1->3)-beta-D-glucan binding (1); glycogen binding (2)
